Organism: Homo sapiens
Source: Harmonizome dataset TISSUES Text-mining Tissue Protein Expression Evidence Scores
Set type: tissue
Association: protein-tissue associations from automated text-mining of biomedical literature
Measurement: association by text-mining

Genes (28):
BEND2, BEND5, BEND3, KIFBP, EMCN, SLC38A5, SLC38A1, SELP, OSGEP, SLC38A2, SLC6A6, SELE, TNF, VCAM1, ICAM1, TIE1, ITGA4, FLT4, ICAM2, S100A8, CLDN5, VEGFA, LYVE1, S100A9, IGHV3-30,
PDPN, CDH5, OCLN

Gene set: endothelioma cell line
